Organism: Sus scrofa
Source: Gene Ontology annotations
Aspect: biological process
Evidence codes: IBA biological aspect of ancestor; IEA electronic annotation

Genes annotated directly: involved in, IBA; IEA (7):
SPTLC3, SPHK2, ACER1, ACER2, SPHK1, SPTLC1, SPTLC2

Genes annotated directly: involved in, IEA (7):
- A0A8W4FF48
- ASAH2 (N-acylsphingosine amidohydrolase 2)
- ACER3 (alkaline ceramidase 3)
- SPTSSB (serine palmitoyltransferase small subunit B)
- ASAH1 (N-acylsphingosine amidohydrolase 1)
- GBA1 (glucosylceramidase beta 1)
- SPTSSA (serine palmitoyltransferase small subunit A)

GO term: sphingosine biosynthetic process
The chemical reactions and pathways resulting in the formation of sphingosine (sphing-4-enine), trans-D-erytho-2-amino-octadec-4-ene-1,3-diol, a long chain amino diol sphingoid base that occurs in most sphingolipids in animal tissues.
Identifier: GO:0046512
Synonyms: sphingosine anabolism; sphingosine biosynthesis; sphingosine formation; sphingosine synthesis
Parent terms: is a sphingosine metabolic process; is a diol biosynthetic process; is a sphingoid biosynthetic process
